Erythromycin
Homo sapiens, Harmonizome dataset DrugBank Drug Targets

Any of several wide-spectrum macrolide antibiotics obtained from actinomycete Saccharopolyspora erythraea (formerly known as Streptomyces erythraeus). (Chemical Entities of Biological Interest Ontology, CHEBI_48923)

Link: http://www.drugbank.ca/drugs/DB00199
Set type: drug
Association: protein-drug associations by manual literature curation
Measurement: association by literature curation

Genes (9):
- ABCB1 (ATP binding cassette subfamily B member 1)
- ABCC1 (ATP binding cassette subfamily C member 1 (ABCC1 blood group))
- CYP1A2 (cytochrome P450 family 1 subfamily A member 2)
- CYP2B6 (cytochrome P450 family 2 subfamily B member 6)
- CYP3A4 (cytochrome P450 family 3 subfamily A member 4)
- CYP3A5 (cytochrome P450 family 3 subfamily A member 5)
- CYP3A7 (cytochrome P450 family 3 subfamily A member 7)
- SLC22A7 (solute carrier family 22 member 7)
- SLCO1A2 (solute carrier organic anion transporter family member 1A2)
